GO0008134 transcription factor binding
Homo sapiens, miEAA, miRWalk GO mature

microRNAs (246):
hsa-let-7a-5p, hsa-let-7b, hsa-let-7b-5p, hsa-let-7c, hsa-let-7c-5p, hsa-let-7d-5p, hsa-let-7e, hsa-let-7e-5p, hsa-let-7f-5p, hsa-let-7g, hsa-let-7g-5p, hsa-miR-1-3p, hsa-miR-100-5p, hsa-miR-101-3p, hsa-miR-101-5p, hsa-miR-103a-3p, hsa-miR-106a-5p, hsa-miR-106b-3p, hsa-miR-106b-5p, hsa-miR-107, hsa-miR-10a-5p, hsa-miR-10b-5p, hsa-miR-122-5p, hsa-miR-1225-3p, hsa-miR-1226-3p,
hsa-miR-1229-3p, hsa-miR-1236-3p, hsa-miR-124-3p, hsa-miR-125a-5p, hsa-miR-125b-5p, hsa-miR-126-3p, hsa-miR-1260b, hsa-miR-128-3p, hsa-miR-1285-3p, hsa-miR-1296-5p, hsa-miR-1297, hsa-miR-1301-3p, hsa-miR-130a-3p, hsa-miR-130b-3p, hsa-miR-130b-5p, hsa-miR-132-3p, hsa-miR-133a-3p, hsa-miR-134-5p, hsa-miR-135a-5p, hsa-miR-135b-5p, hsa-miR-136-5p, hsa-miR-137-3p, hsa-miR-138-5p, hsa-miR-140-5p, hsa-miR-141-3p,
hsa-miR-142-3p, hsa-miR-143-3p, hsa-miR-145-5p, hsa-miR-146a-5p, hsa-miR-148a-3p, hsa-miR-148b-3p, hsa-miR-149-3p, hsa-miR-149-5p, hsa-miR-150-5p, hsa-miR-151a-3p, hsa-miR-152-3p, hsa-miR-153-3p, hsa-miR-155-5p, hsa-miR-15a-5p, hsa-miR-15b-5p, hsa-miR-16-5p, hsa-miR-17-3p, hsa-miR-17-5p, hsa-miR-181a-5p, hsa-miR-181b-5p, hsa-miR-181c-5p, hsa-miR-181d-5p, hsa-miR-182-5p, hsa-miR-183-5p, hsa-miR-185-5p,
hsa-miR-186-5p, hsa-miR-188-5p, hsa-miR-18a-3p, hsa-miR-18a-5p, hsa-miR-18b-5p, hsa-miR-191-5p, hsa-miR-192-5p, hsa-miR-193a-5p, hsa-miR-193b-3p, hsa-miR-194-5p, hsa-miR-195-5p, hsa-miR-196a-5p, hsa-miR-196b-5p, hsa-miR-197-3p, hsa-miR-199a-3p, hsa-miR-199a-5p, hsa-miR-199b-5p, hsa-miR-19a-3p, hsa-miR-19b-3p, hsa-miR-200a-3p, hsa-miR-200b-3p, hsa-miR-200c-3p, hsa-miR-204-5p, hsa-miR-205-5p, hsa-miR-208a-3p,
hsa-miR-20a-5p, hsa-miR-20b-5p, hsa-miR-21-3p, hsa-miR-21-5p, hsa-miR-210-3p, hsa-miR-212-3p, hsa-miR-214-3p, hsa-miR-215-5p, hsa-miR-217-5p, hsa-miR-218-5p, hsa-miR-22-3p, hsa-miR-221-3p, hsa-miR-222-3p, hsa-miR-223-3p, hsa-miR-224-5p, hsa-miR-23a-3p, hsa-miR-23b-3p, hsa-miR-24-2-5p, hsa-miR-24-3p, hsa-miR-25-3p, hsa-miR-26a-5p, hsa-miR-26b-5p, hsa-miR-27a-3p, hsa-miR-27b-3p, hsa-miR-296-3p,
hsa-miR-296-5p, hsa-miR-29a-3p, hsa-miR-29b-3p, hsa-miR-29c-3p, hsa-miR-301b-3p, hsa-miR-30a-3p, hsa-miR-30a-5p, hsa-miR-30b-3p, hsa-miR-30b-5p, hsa-miR-30c-5p, hsa-miR-30d-5p, hsa-miR-30e-3p, hsa-miR-30e-5p, hsa-miR-31-5p, hsa-miR-32-5p, hsa-miR-3200-3p, hsa-miR-320a-3p, hsa-miR-320b, hsa-miR-320d, hsa-miR-324-3p, hsa-miR-324-5p, hsa-miR-326, hsa-miR-328-3p, hsa-miR-330-3p, hsa-miR-330-5p,
hsa-miR-331-3p, hsa-miR-335-5p, hsa-miR-337-3p, hsa-miR-339-5p, hsa-miR-33a-5p, hsa-miR-33b-5p, hsa-miR-340-3p, hsa-miR-340-5p, hsa-miR-342-3p, hsa-miR-346, hsa-miR-34a-5p, hsa-miR-34b-3p, hsa-miR-34b-5p, hsa-miR-34c-5p, hsa-miR-361-3p, hsa-miR-361-5p, hsa-miR-362-3p, hsa-miR-365a-3p, hsa-miR-370-3p, hsa-miR-373-3p, hsa-miR-374a-5p, hsa-miR-374b-5p, hsa-miR-375-3p, hsa-miR-378a-3p, hsa-miR-378a-5p,
hsa-miR-380-5p, hsa-miR-421, hsa-miR-423-3p, hsa-miR-423-5p, hsa-miR-424-5p, hsa-miR-425-3p, hsa-miR-425-5p, hsa-miR-4286, hsa-miR-429, hsa-miR-449a, hsa-miR-449b-5p, hsa-miR-449c-5p, hsa-miR-451a, hsa-miR-454-3p, hsa-miR-455-3p, hsa-miR-455-5p, hsa-miR-484, hsa-miR-485-5p, hsa-miR-488-5p, hsa-miR-491-5p, hsa-miR-498-5p, hsa-miR-499a-5p, hsa-miR-500a-5p, hsa-miR-504-5p, hsa-miR-505-3p,
hsa-miR-505-5p, hsa-miR-511-5p, hsa-miR-519c-3p, hsa-miR-520h, hsa-miR-524-5p, hsa-miR-532-3p, hsa-miR-532-5p, hsa-miR-545-3p, hsa-miR-550a-3p, hsa-miR-574-5p, hsa-miR-590-3p, hsa-miR-595, hsa-miR-598-3p, hsa-miR-603, hsa-miR-605-5p, hsa-miR-608, hsa-miR-612, hsa-miR-615-3p, hsa-miR-625-5p, hsa-miR-629-3p, hsa-miR-630, hsa-miR-652-3p, hsa-miR-657, hsa-miR-671-5p, hsa-miR-675-5p,
hsa-miR-7-5p, hsa-miR-744-5p, hsa-miR-760, hsa-miR-769-3p, hsa-miR-769-5p, hsa-miR-802, hsa-miR-874-3p, hsa-miR-877-3p, hsa-miR-877-5p, hsa-miR-9-5p, hsa-miR-92a-3p, hsa-miR-92b-3p, hsa-miR-93-3p, hsa-miR-93-5p, hsa-miR-935, hsa-miR-940, hsa-miR-941, hsa-miR-96-5p, hsa-miR-98-5p, hsa-miR-99a-5p, hsa-miR-99b-5p
